Organism: Mus musculus
Source: Mouse Genome Informatics, Mammalian Phenotype annotations of single-gene genotypes
Further genes annotated only to more specific terms: 6548

Genes whose perturbation gives this phenotype (11):
- Casp1 (caspase 1): Casp1<tm1Flv>/Casp1<tm1Flv> PMID:26832955
- Ddx19b (DEAD box helicase 19b): Ddx19b<em1Chaw>/Ddx19b<+> PMID:30699353
- Ergic2 (ERGIC and golgi 2): Ergic2<tm1.1Bcgen>/Ergic2<tm1.1Bcgen> PMID:34994051
- Iigp1c (interferon inducible GTPase 1C): Iigp1c<M1Btlr>/Iigp1c<M1Btlr> PMID:35842425
- Nes (nestin): Nes<em1Pqt>/Nes<em1Pqt> PMID:34739481; Nes<em1Pqt>/Nes<em2Pqt> PMID:34739481
- Npl (N-acetylneuraminate pyruvate lyase): Npl<em2Avps>/Npl<em2Avps> PMID:37390204
- Polr1a (polymerase (RNA) I polypeptide A): Polr1a<em2Knwea>/Polr1a<+> PMID:37075751; Polr1a<em3Knwea>/Polr1a<+> PMID:37075751; Polr1a<em3Knwea>/Polr1a<em3Knwea> PMID:37075751; 4 more
- Ryr1 (ryanodine receptor 1, skeletal muscle): Ryr1<em2Zor>/Ryr1<+> PMID:31044239
- Scgn (secretagogin, EF-hand calcium binding protein): Scgn<em2Ezb>/Scgn<em2Ezb> PMID:31663849
- Socs4 (suppressor of cytokine signaling 4): Socs4<m1Nch>/Socs4<m1Nch> PMID:24809749
- Tmem161b (transmembrane protein 161B): Tmem161b<em1Jgg>/Tmem161b<em3Jgg> PMID:36669109; Tmem161b<em2Jgg>/Tmem161b<em3Jgg> PMID:36669109

Phenotype: growth/size/body region phenotype
the observable morphological and physiological characteristics related to the overall or change in physical magnitude or an anatomical structure which is a subpart of the whole organism manifested in a mammalian organism through development and lifespan
Identifier: MP:0005378
Parent terms: is a mammalian phenotype
Child terms with annotated genes: abnormal head morphology (1359); distended abdomen (70); abnormal postnatal growth/weight/body size (3842); abnormal body wall morphology (157); heterotaxia (124); abnormal chest morphology (42); abnormal prenatal growth/weight/body size (1505); abnormal body composition (2737); abnormal birth body size (285); abnormal neck morphology (27); heterochrony (23); organomegaly (1987); abnormal cyst (323)
